cholesterol sulfotransferase activity
Mus musculus, Gene Ontology annotations

Catalysis of the reaction: 3'-phosphoadenylyl sulfate + cholesterol = adenosine 3',5'-bisphosphate + cholesterol sulfate + H+.

Identifier: GO:0051922
Parent terms: is a alcohol sulfotransferase activity
Aspect: molecular function
Evidence codes: EXP inferred from experiment; IEA electronic annotation; ISO sequence orthology

Genes annotated directly (2):
- Sult1c2 (sulfotransferase family, cytosolic, 1C, member 2): enables, IEA
- Sult2b1 (sulfotransferase family, cytosolic, 2B, member 1): enables, EXP PMID:12639899; ISO; IEA
